Organism: Mus musculus
Source: Alliance of Genome Resources curated wild-type expression (part 2 of 2)
Aspect: anatomical structure
Further genes annotated only to more specific terms: 6782

Genes expressed here, continued:
- Letm1: (TS19, RNA in situ) PMID:11044607
- Lhx1: (TS20, RT-PCR) PMID:10588871; (TS22, RT-PCR) PMID:10588871; 3 more
- Lhx9: (TS19, RT-PCR) PMID:24451388; (TS22, RNA in situ) PMID:14681479; 3 more
- Lig1 (ligase I, DNA, ATP-dependent): (TS22, RNA in situ) PMID:14681479
- Lipg: (TS22, RNA in situ) PMID:14681479
- Lix1: (TS22, RNA in situ) PMID:14681479
- Lmo2: (TS22, RNA in situ) PMID:14681479
- Lnpk (lunapark, ER junction formation factor): (TS19, RT-PCR) PMID:21637793
- Lpcat4: (TS22, RNA in situ) PMID:14681479
- Lpin2: (TS19, RNA in situ) PMID:11044607
- Lrig1: (TS22, RNA in situ) PMID:14681479
- Lrp4: (TS21, RT-PCR) PMID:16434236; (TS19, RNA in situ) PMID:16434236
- Lrrc34: (TS19, RNA in situ) PMID:22844512; (TS19, RNA in situ); 1 more
- Lta4h: (TS22, RNA in situ) PMID:14681479
- Lypd6: (TS19, RT-PCR) PMID:22844512
- M1ap: (TS19, RT-PCR) PMID:22844512
- M6pr: (TS25, RNA in situ) PMID:1319896
- Macroh2a1: (TS22, RNA in situ) PMID:14681479
- Mafg: (TS22, RNA in situ) PMID:14681479
- Magi2: (TS19, RT-PCR) PMID:22844512
- Mamld1: (TS19, RNA in situ) PMID:17086185
- Man1a: (TS22, RNA in situ) PMID:14681479
- Man2b1: (TS22, RNA in situ) PMID:14681479
- Manba: (TS22, RNA in situ) PMID:14681479
- Maoa (monoamine oxidase A): (TS22, RNA in situ) PMID:14681479
- Map2k2 (mitogen-activated protein kinase kinase 2): (TS22, RNA in situ) PMID:14681479
- Map2k4: (TS22, RNA in situ) PMID:14681479
- Map4k3: (TS22, RNA in situ) PMID:14681479
- Mapk1 (mitogen-activated protein kinase 1): (TS22, RNA in situ) PMID:14681479
- Mapk3: (TS22, RNA in situ) PMID:14681479
- Mapk6: (TS22, RNA in situ) PMID:14681479
- Marcksl1: (TS22, RNA in situ) PMID:14681479
- Mars1: (TS22, RNA in situ) PMID:14681479
- Mat2b: (TS22, RNA in situ) PMID:14681479
- Mau2: (TS22, RNA in situ) PMID:14681479
- Mboat2: (TS22, RNA in situ) PMID:14681479
- Mccc1 (methylcrotonoyl-Coenzyme A carboxylase 1 (alpha)): (TS22, RNA in situ) PMID:14681479
- Mcm5 (minichromosome maintenance complex component 5): (TS22, RNA in situ) PMID:14681479
- Mdk: (TS22, RNA in situ) PMID:14681479
- Me1: (TS22, RNA in situ) PMID:14681479
- Mecom: (TS22, RNA in situ) PMID:14681479
- Med14: (TS22, RNA in situ) PMID:14681479
- Med24: (TS19, RNA in situ) PMID:11044607
- Melk: (TS22, RNA in situ) PMID:14681479
- Mfge8: (TS19, RT-PCR) PMID:10960788; (TS19, RNA in situ) PMID:10960788; 1 more
- Mfng (MFNG O-fucosylpeptide 3-beta-N-acetylglucosaminyltransferase): (TS22, RNA in situ) PMID:14681479
- Mgp: (TS22, RNA in situ) PMID:14681479
- Mif: (TS22, RNA in situ) PMID:14681479
- Minpp1: (TS22, RNA in situ) PMID:14681479
- Mir103-1 (microRNA 103-1): (TS19, RT-PCR) PMID:23946534
- Mir103-2: (TS19, RT-PCR) PMID:23946534
- Mir124a-1: (TS19, RNA in situ) PMID:23946534; (TS19, RT-PCR) PMID:23946534
- Mir124a-2: (TS19, RNA in situ) PMID:23946534; (TS19, RT-PCR) PMID:23946534
- Mir124a-3: (TS19, RNA in situ) PMID:23946534; (TS19, RT-PCR) PMID:23946534
- Mir126a: (TS19, RT-PCR) PMID:23946534
- Mir126b: (TS19, RT-PCR) PMID:23946534
- Mir135a-1: (TS19, RT-PCR) PMID:23946534
- Mir135a-2 (microRNA 135a-2): (TS19, RT-PCR) PMID:23946534
- Mir182: (TS19, RT-PCR) PMID:23946534
- Mir183: (TS19, RT-PCR) PMID:23946534
- Mir193a: (TS19, RT-PCR) PMID:23946534
- Mir193b: (TS19, RT-PCR) PMID:23946534
- Mir202: (TS19, RT-PCR) PMID:41255714; (TS19, RT-PCR) PMID:23946534
- Mir6236: (TS19, RT-PCR) PMID:41255714
- Mir6240: (TS19, RT-PCR) PMID:41255714
- Mir96: (TS19, RT-PCR) PMID:23946534
- Mki67: (TS19, immunohistochemistry) PMID:19549635; (TS21, immunohistochemistry) PMID:28766996
- Mkx: (TS19, RNA in situ) PMID:16408284
- Mmp11 (matrix metallopeptidase 11): (TS19, RT-PCR) PMID:12815621
- Mmp12 (matrix metallopeptidase 12): (TS19, RT-PCR) PMID:12815621
- Mmp14: (TS19, RT-PCR) PMID:12815621
- Mmp15: (TS22, RNA in situ) PMID:14681479
- Mmp1a: (TS19, RT-PCR) PMID:12815621
- Mmp2 (matrix metallopeptidase 2): (TS19, RT-PCR) PMID:12815621
- Mmp3: (TS19, RT-PCR) PMID:12815621
- Mmp9: (TS19, RT-PCR) PMID:12815621
- Mro: (TS20, RT-PCR) PMID:22496664
- Msto1: (TS22, RNA in situ) PMID:14681479
- Msx1 (msh homeobox 1): (TS20, RNA in situ) PMID:1353971
- Msx2: (TS21, RNA in situ) PMID:9256341
- Mtf2: (TS22, RNA in situ) PMID:14681479
- Mthfd2: (TS22, RNA in situ) PMID:14681479
- Mtmr7: (TS22, RNA in situ) PMID:14681479
- Mtus1: (TS22, RT-PCR) PMID:24288149
- Muc16 (mucin 16): (TS20, RT-PCR) PMID:18637025
- Mvk: (TS22, RNA in situ) PMID:14681479
- Mybbp1a: (TS22, RNA in situ) PMID:14681479
- Mybl1 (Myb proto-oncogene like 1): (TS19, RNA in situ) PMID:7813437
- Mylip: (TS22, RNA in situ) PMID:14681479
- Nanog: (TS19, RNA in situ) PMID:15108323
- Nanos2: (TS19, RT-PCR) PMID:20707993
- Nanos3 (nanos C2HC-type zinc finger 3): (TS19, RT-PCR) PMID:20707993
- Nbas: (TS24, immunohistochemistry) PMID:29929043
- Ncoa4: (TS19, immunohistochemistry) PMID:40468068
- Ndn: (TS22, RNA in situ) PMID:14681479
- Ndufa10: (TS22, RNA in situ) PMID:14681479
- Ndufa6: (TS22, RNA in situ) PMID:14681479
- Ndufa9: (TS22, RNA in situ) PMID:14681479
- Ndufab1: (TS22, RNA in situ) PMID:14681479
- Ndufb10: (TS22, RNA in situ) PMID:14681479
- Ndufb3 (NADH:ubiquinone oxidoreductase subunit B3): (TS22, RNA in situ) PMID:14681479
- Ndufb9: (TS22, RNA in situ) PMID:14681479
- Ndufs1: (TS22, RNA in situ) PMID:14681479
- Ndufs3: (TS22, RNA in situ) PMID:14681479
- Ndufs5: (TS22, RNA in situ) PMID:14681479
- Neat1: (TS19, RT-PCR) PMID:41255714
- Negr1: (TS22, RNA in situ) PMID:14681479
- Nek6: (TS22, RNA in situ) PMID:14681479
- Nek7: (TS22, RNA in situ) PMID:14681479
- Neo1: (TS22, RNA in situ) PMID:14681479
- Nf2: (TS22, RNA in situ) PMID:14681479
- Nfatc3 (nuclear factor of activated T cells, cytoplasmic, calcineurin dependent 3): (TS28, RT-PCR) PMID:15537664
- Nfe2l2: (TS22, RNA in situ) PMID:14681479
- Nfia: (TS22, RNA in situ) PMID:9056636; (TS22, RNA in situ) PMID:14681479; 1 more
- Nfs1: (TS22, RNA in situ) PMID:14681479
- Ngfr: (TS22, RNA in situ) PMID:14681479
- Nipsnap1: (TS19, RNA in situ) PMID:11044607
- Nkx2-1: (TS22, RNA in situ) PMID:14681479
- Nkx2-4: (TS22, RNA in situ) PMID:14681479
- Nme1: (TS22, RNA in situ) PMID:14681479
- Nme2: (TS22, RNA in situ) PMID:14681479
- Nodal: (TS19, RT-PCR) PMID:22396454; (TS19, RT-PCR) PMID:23034635
- Nos1: (TS22, RNA in situ) PMID:14681479
- Notch3: (TS22, RNA in situ) PMID:14681479
- Npr1 (natriuretic peptide receptor 1): (TS22, RNA in situ) PMID:14681479
- Nr0b1: (TS22, RNA in situ) PMID:14681479; (TS19, RT-PCR) PMID:30067986; 2 more
- Nr1d2: (TS22, RNA in situ) PMID:14681479
- Nr2f2: (TS22, RNA in situ) PMID:11044607; (TS22, RNA in situ) PMID:14681479; 1 more
- Nr2f6: (TS22, RNA in situ) PMID:14681479
- Nr5a1: (TS20, RNA in situ) PMID:8058073; (TS20, RT-PCR) PMID:22496664; 14 more
- Nr5a2: (TS19, RNA in situ) PMID:16003771
- Nrg1: (TS19, immunohistochemistry) PMID:10545246
- Nt5c3: (TS22, RNA in situ) PMID:14681479
- Ntf3: (TS22, RNA in situ) PMID:14681479
- Ntrk1: (TS19, RNA in situ) PMID:11044607
- Nudc: (TS22, RNA in situ) PMID:14681479
- Nudt21: (TS22, RNA in situ) PMID:14681479
- Nuf2: (TS22, RNA in situ) PMID:14681479
- Ocln: (TS22, RNA in situ) PMID:14681479
- Odc1: (TS22, RNA in situ) PMID:14681479
- Ofd1: (TS22, RNA in situ) PMID:11179005; (TS24, RNA in situ) PMID:11179005
- Ogdh: (TS22, RNA in situ) PMID:14681479
- Ogt: (TS22, RNA in situ) PMID:14681479
- Osm: (TS19, RNA in situ) PMID:9462516
- Otx2: (TS22, RNA in situ) PMID:14681479
- P3h4: (TS22, RNA in situ) PMID:14681479
- Pafah1b1: (TS22, RNA in situ) PMID:14681479
- Pak4: (TS22, RNA in situ) PMID:14681479
- Pank1 (pantothenate kinase 1): (TS19, RT-PCR) PMID:22844512; (TS19, RNA in situ) PMID:22844512
- Pank4 (pantothenate kinase 4): (TS22, RNA in situ) PMID:14681479
- Papola: (TS22, RNA in situ) PMID:14681479
- Pard6a: (TS28, RT-PCR) PMID:15537664
- Parva: (TS22, RNA in situ) PMID:14681479
- Pax2: (TS21, immunohistochemistry) PMID:24370450
- Pax6: (TS22, RNA in situ) PMID:17953485
- Paxbp1: (TS22, RNA in situ) PMID:14681479
- Pbk: (TS22, RNA in situ) PMID:14681479
- Pcbp3: (TS22, RNA in situ) PMID:14681479
- Pcdh17: (TS22, RNA in situ) PMID:14681479
- Pcdh9: (TS22, RNA in situ) PMID:14681479
- Pcdha: (TS22, RNA in situ) PMID:14681479
- Pcdhg: (TS22, RNA in situ) PMID:14681479
- Pcna: (TS19, immunohistochemistry) PMID:35119382
- Pcx: (TS22, RNA in situ) PMID:14681479
- Pcyt2: (TS22, RNA in situ) PMID:14681479
- Pde2a: (TS22, RNA in situ) PMID:14681479
- Pde3b: (TS22, RNA in situ) PMID:14681479
- Pde5a: (TS22, RNA in situ) PMID:14681479
- Pde6d: (TS22, RNA in situ) PMID:14681479
- Pde7a: (TS22, RNA in situ) PMID:14681479
- Pdgfra: (TS22, RNA in situ) PMID:14681479; (TS22, RNA in situ) PMID:11044607
- Pdk1: (TS22, RNA in situ) PMID:14681479
- Pdk3: (TS22, RNA in situ) PMID:14681479
- Pds5b: (TS22, RNA in situ) PMID:14681479
- Pecam1: (TS19, immunohistochemistry) PMID:10654601
- Peg10: (TS19, RNA in situ) PMID:11044607
- Per2: (TS22, RNA in situ) PMID:14681479
- Pfkfb4: (TS22, RNA in situ) PMID:14681479
- Pfkl: (TS22, RNA in situ) PMID:14681479
- Pgam1: (TS22, RNA in situ) PMID:14681479
- Pgam2 (phosphoglycerate mutase 2): (TS22, RNA in situ) PMID:14681479
- Pgk1: (TS22, RNA in situ) PMID:14681479
- Pgrmc1: (TS22, RNA in situ) PMID:14681479
- Phaf1: (TS28, RT-PCR) PMID:15537664
- Phc1: (TS22, RNA in situ) PMID:14681479
- Pias2: (TS21, RNA in situ) PMID:9256341
- Pik3r3: (TS22, RNA in situ) PMID:14681479
- Pim1: (TS19, RNA in situ) PMID:11044607
- Pip4k2a: (TS22, RNA in situ) PMID:14681479
- Pip5k1a: (TS22, RNA in situ) PMID:14681479
- Pisd (phosphatidylserine decarboxylase): (TS22, RNA in situ) PMID:14681479
- Piwil2: (TS19, RT-PCR) PMID:30951587
- Pja1: (TS19, RNA in situ) PMID:11044607
- Pkia: (TS22, RNA in situ) PMID:14681479
- Pklr: (TS22, RNA in situ) PMID:14681479
- Pkm: (TS22, RNA in situ) PMID:14681479
- Pla2g12a: (TS22, RNA in situ) PMID:14681479
- Pla2g15: (TS28, RT-PCR) PMID:15537664
- Pla2g4a: (TS22, RNA in situ) PMID:14681479
- Pla2g4e: (TS22, RNA in situ) PMID:14681479
- Pla2g5: (TS22, RNA in situ) PMID:14681479
- Pla2g7: (TS22, RNA in situ) PMID:14681479
- Plau: (TS22, RNA in situ) PMID:14681479
- Plcb3: (TS22, RNA in situ) PMID:14681479
- Plcb4 (phospholipase C, beta 4): (TS22, RNA in situ) PMID:14681479
- Plcd3: (TS22, RNA in situ) PMID:14681479
- Plcg1: (TS22, RNA in situ) PMID:14681479
- Plcl2: (TS22, RNA in situ) PMID:14681479
- Pld1: (TS19, RNA in situ) PMID:19864314
- Pld3: (TS22, RNA in situ) PMID:14681479
- Plekhg4 (pleckstrin homology and RhoGEF domain containing G4): (TS28, RT-PCR) PMID:15537664
- Plxna3: (TS22, RNA in situ) PMID:14681479
- Plxnb1: (TS22, RNA in situ) PMID:14681479
- Plxnc1: (TS22, RNA in situ) PMID:14681479; (TS22, RNA in situ) PMID:17953485
- Pmm1 (phosphomannomutase 1): (TS22, RNA in situ) PMID:14681479
- Pnpo: (TS22, RNA in situ) PMID:14681479
- Pofut2: (TS22, RNA in situ) PMID:14681479
- Pold1: (TS22, RNA in situ) PMID:14681479
- Pold3: (TS22, RNA in situ) PMID:14681479
- Pold4: (TS22, RNA in situ) PMID:14681479
- Polr1a: (TS22, RNA in situ) PMID:14681479
- Polr1c: (TS22, RNA in situ) PMID:14681479
- Polr2a: (TS22, RNA in situ) PMID:14681479
- Polr2b: (TS22, RNA in situ) PMID:14681479
- Polr2g: (TS22, RNA in situ) PMID:14681479
- Polr2h (polymerase (RNA) II (DNA directed) polypeptide H): (TS22, RNA in situ) PMID:14681479
- Polr2l: (TS22, RNA in situ) PMID:14681479
- Polr3e: (TS22, RNA in situ) PMID:14681479
- Polr3f: (TS22, RNA in situ) PMID:14681479
- Por (cytochrome p450 oxidoreductase): (TS22, RNA in situ) PMID:14681479
- Pou5f1: (TS19, RT-PCR) PMID:27560488; (TS19, immunohistochemistry) PMID:9507072; 5 more
- Ppa1 (pyrophosphatase (inorganic) 1): (TS22, RNA in situ) PMID:14681479
- Ppargc1a: (TS19, RNA in situ) PMID:19864314
- Ppp1r1a (protein phosphatase 1, regulatory inhibitor subunit 1A): (TS20, immunohistochemistry) PMID:10960791; (TS23, immunohistochemistry) PMID:10960791; 6 more
- Ppt1: (TS22, RNA in situ) PMID:14681479
- Prdm4: (TS28, knock-in reporter) PMID:23918801
- Prdx1: (TS22, RNA in situ) PMID:14681479
- Prim2: (TS22, RNA in situ) PMID:14681479
- Prmt2 (protein arginine N-methyltransferase 2): (TS22, RNA in situ) PMID:14681479
- Prrx1: (TS19, RNA in situ) PMID:11044607
- Psap: (TS22, RNA in situ) PMID:14681479
- Psat1: (TS19, RNA in situ) PMID:11044607
- Pskh1: (TS28, RT-PCR) PMID:15537664
- Psmb10: (TS28, RT-PCR) PMID:15537664
- Psmc3: (TS22, RNA in situ) PMID:14681479
- Ptbp2: (TS22, RNA in situ) PMID:14681479
- Ptch1: (TS21, RNA in situ) PMID:24370450; (TS21, RNA in situ) PMID:22496664
- Ptdss1: (TS22, RNA in situ) PMID:14681479
- Pten: (TS19, RNA in situ) PMID:11044607
- Ptgds: (TS19, immunohistochemistry) PMID:21887724; (TS20, RT-PCR) PMID:22496664; 3 more
- Ptgis: (TS22, RNA in situ) PMID:14681479
- Ptk2: (TS19, RNA in situ) PMID:20737507; (TS19, RT-PCR) PMID:20737507
- Ptk2b (PTK2 protein tyrosine kinase 2 beta): (TS19, RNA in situ) PMID:20737507; (TS19, RT-PCR) PMID:20737507
- Ptov1: (TS22, RNA in situ) PMID:11044607
- Ptpn23: (TS20, knock-in reporter) PMID:19378249
- Ptprm: (TS22, RNA in situ) PMID:14681479
- Pttg1ip: (TS22, RNA in situ) PMID:14681479
- Qars1: (TS22, RNA in situ) PMID:14681479
- Qdpr: (TS22, RNA in situ) PMID:14681479
- Rad54b: (TS22, RNA in situ) PMID:14681479
- Rala: (TS20, RNA in situ) PMID:11025226; (TS24, RNA in situ) PMID:11025226; 1 more
- Ralb: (TS20, RNA in situ) PMID:11025226; (TS22, RNA in situ) PMID:11025226
- Ranbp10: (TS28, RT-PCR) PMID:15537664
- Rara: (TS22, RNA in situ) PMID:14681479
- Rars1: (TS22, RNA in situ) PMID:14681479
- Rbmy: (TS19, RT-PCR) PMID:18239052
- Rec8: (TS22, RNA in situ) PMID:14681479
- Resf1: (TS24, RT-PCR) PMID:15861396; (TS19, RNA in situ) PMID:15861396
- Rev3l: (TS22, RNA in situ) PMID:14681479
- Rfx7 (regulatory factor X, 7): (TS22, RNA in situ) PMID:14681479
- Rhox5: (TS22, RNA in situ) PMID:14681479
- Rhox6: (TS19, RNase protection) PMID:10864470
- Rhox9: (TS19, RNase protection) PMID:10864470; (TS19, RNA in situ) PMID:10864470; 1 more
- Ripor1: (TS28, RT-PCR) PMID:15537664
- Rnf128 (ring finger protein 128): (TS22, RNA in situ) PMID:14681479
- Rnf149: (TS22, RNA in situ) PMID:14681479
- Rpp25: (TS22, RNA in situ) PMID:14681479
- Rrm1: (TS22, RNA in situ) PMID:14681479
- Rrm2b: (TS22, RNA in situ) PMID:14681479
- Rsph1 (radial spoke head 1 homolog (Chlamydomonas)): (TS22, RNA in situ) PMID:14681479
- Rspo1: (TS19, RT-PCR) PMID:21654186
- Runx1: (TS20, RNA in situ) PMID:7647375; (TS22, RNA in situ) PMID:7647375
- S100a10: (TS22, RNA in situ) PMID:14681479
- Sall4: (TS21, immunohistochemistry) PMID:23825698
- Samd1: (TS26, RT-PCR) PMID:36810619; (TS24, RT-PCR) PMID:36810619
- Sat1: (TS22, RNA in situ) PMID:14681479
- Scara5: (TS19, RNA in situ) PMID:16245330; (TS19, immunohistochemistry) PMID:40468068
- Scd1: (TS22, RNA in situ) PMID:14681479
- Scd2: (TS22, RNA in situ) PMID:14681479
- Scgn: (TS21, immunohistochemistry) PMID:20529129
- Scrn1: (TS19, RNA in situ) PMID:19864314
- Scube1: (TS19, RNA in situ) PMID:11087664
- Sdc4: (TS20, immunohistochemistry) PMID:12122449
- Sdha: (TS22, RNA in situ) PMID:14681479
- Sdhb: (TS22, RNA in situ) PMID:14681479
- Sdhc: (TS22, RNA in situ) PMID:14681479
- Sdhd: (TS22, RNA in situ) PMID:14681479
- Sec11a: (TS22, RNA in situ) PMID:14681479
- Sem1: (TS22, RNA in situ) PMID:14681479
- Sema3c: (TS22, RNA in situ) PMID:14681479
- Sema7a: (TS22, RNA in situ) PMID:14681479
- Sephs2: (TS22, RNA in situ) PMID:14681479
- Septin7: (TS22, RNA in situ) PMID:14681479
- Serpina5: (TS19, immunohistochemistry) PMID:20229239
- Serpinb6a (serine (or cysteine) peptidase inhibitor, clade B, member 6a): (TS19, RNA in situ) PMID:16175637
- Serpine2: (TS19, RNA in situ) PMID:10888606
- Setd5: (TS22, RNA in situ) PMID:14681479
- Setmar: (TS22, RNA in situ) PMID:14681479
- Sfn: (TS22, RNA in situ) PMID:14681479
- Sfrp1: (TS22, RNA in situ) PMID:14681479
- Sgk3: (TS22, RNA in situ) PMID:14681479
- Siah1b (siah E3 ubiquitin protein ligase 1B): (TS22, RNA in situ) PMID:14681479
- Siah2: (TS25, RNA in situ) PMID:8404535
- Sik1 (salt inducible kinase 1): (TS22, RNA in situ) PMID:14681479
- Slc12a4 (solute carrier family 12, member 4): (TS28, RT-PCR) PMID:15537664
- Slc16a1: (TS22, RNA in situ) PMID:14681479
- Slc17a4: (TS22, RNA in situ) PMID:14681479
- Slc19a1: (TS22, RNA in situ) PMID:14681479
- Slc1a5: (TS22, RNA in situ) PMID:14681479
- Slc20a1: (TS22, RNA in situ) PMID:14681479
- Slc22a13: (TS22, RNA in situ) PMID:14681479
- Slc22a17: (TS22, RNA in situ) PMID:14681479
- Slc25a3: (TS22, RNA in situ) PMID:14681479
- Slc25a31: (TS22, RNA in situ) PMID:14681479
- Slc27a1: (TS22, RNA in situ) PMID:14681479
- Slc27a6: (TS22, RNA in situ) PMID:14681479
- Slc30a1: (TS22, RNA in situ) PMID:14681479
- Slc35f2: (TS22, RNA in situ) PMID:14681479
- Slc45a3: (TS22, RNA in situ) PMID:14681479
- Slc5a3: (TS22, RNA in situ) PMID:14681479
- Slc7a6 (solute carrier family 7 (cationic amino acid transporter, y+ system), member 6): (TS28, RT-PCR) PMID:15537664
- Slc7a6os (solute carrier family 7, member 6 opposite strand): (TS28, RT-PCR) PMID:15537664
- Slit2: (TS22, RNA in situ) PMID:14681479
- Slit3: (TS21, RNA in situ) PMID:14550534
- Slitrk1: (TS19, RT-PCR) PMID:22844512; (TS19, RNA in situ) PMID:22844512
- Smad2: (TS20, immunohistochemistry) PMID:12799085
- Smc1b: (TS19, RT-PCR) PMID:22844512
- Smc4: (TS22, RNA in situ) PMID:14681479
- Smoc1: (TS19, RT-PCR) PMID:19842175; (TS19, RNA in situ) PMID:19842175
- Smoc2: (TS19, RNA in situ) PMID:19842175; (TS19, RT-PCR) PMID:19842175
- Smpx: (TS22, RNA in situ) PMID:14681479
- Soat1: (TS22, RNA in situ) PMID:14681479
- Sod1: (TS22, RNA in situ) PMID:14681479; (TS22, RNA in situ) PMID:17786570; 2 more
- Son: (TS22, RNA in situ) PMID:14681479
- Sostdc1: (TS20, RT-PCR) PMID:22496664
- Sox1: (TS19, RNase protection) PMID:8625802
- Sox11: (TS19, RT-PCR) PMID:28118982
- Sox12 (SRY (sex determining region Y)-box 12): (TS19, RT-PCR) PMID:28118982
- Sox15: (TS19, RNA in situ) PMID:12915303
- Sox2: (TS19, RNase protection) PMID:8625802; (TS20, RNA in situ) PMID:16166252; 1 more
- Sox3: (TS19, RNase protection) PMID:8625802
- Sox4 (SRY (sex determining region Y)-box 4): (TS22, RNA in situ) PMID:14681479; (TS19, RT-PCR) PMID:28118982
- Sox5: (TS22, RNA in situ) PMID:14681479
- Sox8: (TS19, RNA in situ) PMID:12732652
- Sox9: (TS23, immunohistochemistry) PMID:13679320; (TS26, immunohistochemistry) PMID:13679320; 38 more
- Sp4: (TS22, RNA in situ) PMID:8660867
- Sp5: (TS19, RT-PCR) PMID:21654186
- Sparc: (TS19, RNA in situ) PMID:11044607
- Spast (spastin): (TS22, RNA in situ) PMID:14681479
- Spdya: (TS19, RT-PCR) PMID:22844512
- Spred2: (TS19, knock-in reporter) PMID:20882678
- Sprr2d: (TS19, RT-PCR) PMID:19864314; (TS19, RT-PCR) PMID:19301398; 2 more
- Sptlc2: (TS22, RNA in situ) PMID:14681479
- Srgap3: (TS22, RNA in situ) PMID:14681479
- Srpk1 (serine/arginine-rich protein specific kinase 1): (TS22, RNA in situ) PMID:14681479
- Srsf10 (serine and arginine-rich splicing factor 10): (TS19, western) PMID:17427975
- Sry: (TS23, RT-PCR) PMID:10588871; (TS20, RT-PCR) PMID:11353512; 41 more
- Ssbp4: (TS19, RNA in situ) PMID:11044607
- St6gal1: (TS22, RNA in situ) PMID:14681479
- Stamos: (TS19, RT-PCR) PMID:22844512
- Star: (TS20, RT-PCR) PMID:22496664
- Stk25: (TS22, RNA in situ) PMID:14681479
- Stmn3: (TS22, RNA in situ) PMID:14681479
- Stra8: (TS22, RNA in situ) PMID:14550793; (TS22, RNA in situ) PMID:16461896
- Sucla2: (TS22, RNA in situ) PMID:14681479
- Suclg1: (TS22, RNA in situ) PMID:14681479
- Suclg2 (succinate-Coenzyme A ligase, GDP-forming, beta subunit): (TS22, RNA in situ) PMID:14681479
- Sulf1: (TS22, RNA in situ) PMID:20503373
- Sult2b1: (TS22, RNA in situ) PMID:14681479
- Suv39h1: (TS22, RNA in situ) PMID:14681479
- Suv39h2: (TS22, RNA in situ) PMID:14681479
- Sv2a: (TS22, RNA in situ) PMID:14681479
- Sv2b: (TS22, RNA in situ) PMID:14681479
- Sycp3: (TS19, RT-PCR) PMID:16850184; (TS19, RT-PCR) PMID:15465492
- Syncrip: (TS22, RNA in situ) PMID:14681479
- Syne2: (TS22, RNA in situ) PMID:14681479
- Syt7: (TS22, RNA in situ) PMID:14681479
- Syt9: (TS19, RT-PCR) PMID:17431699
- Taf10: (TS20, RNA in situ) PMID:12773572
- Tal1: (TS19, RT-PCR) PMID:22401818
- Taldo1 (transaldolase 1): (TS22, RNA in situ) PMID:14681479
- Tbk1: (TS22, RNA in situ) PMID:14681479
- Tbx2: (TS20, RNA in situ) PMID:8853987
- Tbx3: (TS20, RNA in situ) PMID:8853987
- Tbx4 (T-box 4): (TS19, RNA in situ) PMID:22223620
- Tcf21: (TS21, RNA in situ) PMID:11287187; (TS23, RNA in situ) PMID:9733105; 1 more
- Tcf7: (TS22, RNA in situ) PMID:14681479
- Tcf7l1: (TS22, RNA in situ) PMID:14681479
- Tcp1: (TS20, RNA in situ) PMID:15339983
- Tdrd5: (TS19, RT-PCR) PMID:15465492
- Tecr: (TS22, RNA in situ) PMID:14681479
- Tesk2: (TS22, RNA in situ) PMID:14681479
- Tex19.1: (TS19, RNA in situ) PMID:22447323
- Tfap2c: (TS19, RNA in situ) PMID:8808408
- Tfrc: (TS19, immunohistochemistry) PMID:40468068
- Tgfbi: (TS20, RNA in situ) PMID:12963107
- Tgm2: (TS22, RNA in situ) PMID:14681479
- Timd4: (TS20, RT-PCR) PMID:24316337
- Timp1 (tissue inhibitor of metalloproteinase 1): (TS19, western) PMID:12815621; (TS19, RT-PCR) PMID:12815621
- Timp2: (TS19, western) PMID:12815621; (TS19, RT-PCR) PMID:12815621
- Timp3 (tissue inhibitor of metalloproteinase 3): (TS19, western) PMID:12815621; (TS19, RT-PCR) PMID:12815621
- Tkt: (TS22, RNA in situ) PMID:14681479
- Tle1: (TS22, RNA in situ) PMID:14681479
- Tle3: (TS22, RNA in situ) PMID:14681479
- Tle5: (TS22, RNA in situ) PMID:14681479
- Tmeff1: (TS22, RNA in situ) PMID:14681479
- Tmem174: (TS19, RT-PCR) PMID:22844512
- Tmem176b (transmembrane protein 176B): (TS22, RNA in situ) PMID:14681479
- Tmem184a: (TS19, RT-PCR) PMID:17616727; (TS19, RNA in situ) PMID:17616727
- Tmem208: (TS28, RT-PCR) PMID:15537664
- Tmem50b: (TS22, RNA in situ) PMID:14681479
- Tnip1: (TS19, RNA in situ) PMID:11044607
- Tnni3: (TS22, RNA in situ) PMID:14681479
- Tnrc6a: (TS22, RNA in situ) PMID:14681479
- Tomm70a: (TS22, RNA in situ) PMID:14681479
- Top2a: (TS22, RNA in situ) PMID:14681479
- Tpi1: (TS22, RNA in situ) PMID:14681479
- Tppp3: (TS28, RT-PCR) PMID:15537664
- Tradd: (TS28, RT-PCR) PMID:15537664
- Trap1: (TS21, RNA in situ) PMID:24152966
- Trim25: (TS22, RNA in situ) PMID:14681479
- Trim35: (TS19, RNA in situ) PMID:11044607
- Trip13: (TS22, RNA in situ) PMID:14681479
- Trp53inp1: (TS22, RNA in situ) PMID:14681479
- Tsc22d1: (TS19, RNA in situ) PMID:11044607; (TS22, RNA in situ) PMID:14681479
- Tsnaxip1: (TS28, RT-PCR) PMID:15537664
- Ttc3 (tetratricopeptide repeat domain 3): (TS22, RNA in situ) PMID:14681479
- Twf1: (TS22, RNA in situ) PMID:14681479
- Txnip: (TS22, RNA in situ) PMID:14681479
- Uba1y: (TS19, RT-PCR) PMID:18239052
- Ube2k: (TS22, RNA in situ) PMID:14681479
- Ube3b: (TS22, RNA in situ) PMID:14681479
- Ube3c: (TS22, RNA in situ) PMID:14681479
- Ube4b: (TS22, RNA in situ) PMID:14681479
- Uchl1: (TS22, RNA in situ) PMID:14681479; (TS20, RNA in situ) PMID:7600671
- Uqcrc1: (TS22, RNA in situ) PMID:14681479
- Uqcrc2: (TS22, RNA in situ) PMID:14681479
- Usp16: (TS22, RNA in situ) PMID:14681479
- Usp9x: (TS19, western) PMID:14516667
- Vasn: (TS20, knock-in reporter) PMID:22426063
- Vcan: (TS20, immunohistochemistry) PMID:12122449
- Vcp (valosin containing protein): (TS19, RNA in situ) PMID:11044607
- Vdac2: (TS22, RNA in situ) PMID:14681479
- Vhl: (TS21, RNA in situ) PMID:8521303
- Vim: (TS22, RNA in situ) PMID:14681479
- Vps26c: (TS22, RNA in situ) PMID:14681479
- Wdr5: (TS19, immunohistochemistry) PMID:22523547
- Wfdc1: (TS20, RNA in situ) PMID:39947419
- Wnk1: (TS22, RNA in situ) PMID:14681479
- Wnt1 (WNT family member 1): (TS19, RT-PCR) PMID:17055474
- Wnt11 (WNT family member 11): (TS19, RT-PCR) PMID:17055474
- Wnt2b: (TS21, RNA in situ) PMID:11507767
- Wnt3a: (TS19, RT-PCR) PMID:17055474
- Wnt4: (TS19, RT-PCR) PMID:21084449; (TS19, RT-PCR) PMID:26536904; 3 more
- Wnt5a: (TS19, RNA in situ) PMID:25412793; (TS19, RT-PCR) PMID:17055474
- Wnt5b: (TS19, RT-PCR) PMID:17055474
- Wnt6 (WNT family member 6): (TS19, RT-PCR) PMID:17055474; (TS22, RNA in situ) PMID:14681479
- Wsb2: (TS19, RNA in situ) PMID:17504919
- Wt1: (TS21, RNA in situ) PMID:10349621; (TS21, RNA in situ) PMID:8382938; 8 more
- Xist (inactive X specific transcripts): (TS19, RT-PCR) PMID:9074937; (TS19, RT-PCR) PMID:41255714
- Xlr: (TS19, RT-PCR) PMID:17475928
- Yars2: (TS22, RNA in situ) PMID:14681479
- Ywhae: (TS22, RNA in situ) PMID:14681479
- Ywhag (tyrosine 3-monooxygenase/tryptophan 5-monooxygenase activation protein, gamma polypeptide): (TS22, RNA in situ) PMID:14681479
- Ywhah: (TS22, RNA in situ) PMID:14681479
- Ywhaq: (TS20, RNA in situ) PMID:15339983
- Zdhhc1: (TS28, RT-PCR) PMID:15537664
- Zeb2: (TS22, RNA in situ) PMID:16957952
- Zfand5 (zinc finger, AN1-type domain 5): (TS22, RNA in situ) PMID:14681479
- Zfp24: (TS21, RNA in situ) PMID:18096443
- Zfp40: (TS20, northern) PMID:8432396
- Zfp423: (TS22, RNA in situ) PMID:14681479; (TS22, RNA in situ) PMID:17953485
- Zfp503: (TS22, RNA in situ) PMID:14681479
- Zfp516 (zinc finger protein 516): (TS22, RNA in situ) PMID:14681479
- Zfp748: (TS19, RT-PCR) PMID:18588511; (TS19, RNA in situ) PMID:18588511
- Zfpm2: (TS24, RNA in situ) PMID:9927675; (TS19, immunohistochemistry) PMID:21385577; 1 more
- Zfx: (TS19, northern) PMID:1691708; (TS19, northern) PMID:2480529
- Zfy1: (TS19, immunohistochemistry) PMID:1449792; (TS19, RT-PCR) PMID:2480529
- Zfy2: (TS19, immunohistochemistry) PMID:1449792

Structure: gonad
Identifier: EMAPA:17383
Parent terms: part of reproductive system
Child terms with annotated genes: primordial germ cell of gonad (61); coelomic epithelium of gonad (8); gonadal mesenchyme (22); ovary (4814); testis (6597); gonad germinal epithelium (3); germ cell of gonad (2044)
